Curated Gene Ontology annotations of one organism
Evidence codes: ISS sequence or structural similarity

extracellular region (cellular component, GO:0005576)
- ORF2 (Pro-secreted protein ORF2): located in, ISS

host cell Golgi apparatus (cellular component, GO:0044177)
- ORF2: located in, ISS

host cell cytoplasm (cellular component, GO:0030430)
- ORF2: located in, ISS
- ORF1 (Non-structural polyprotein pORF1): located in, ISS

host cell endoplasmic reticulum (cellular component, GO:0044165)
- ORF2: located in, ISS

host cell endoplasmic reticulum membrane (cellular component, GO:0044167)
- ORF3 (Protein ORF3): located in, ISS

host cell nucleus (cellular component, GO:0042025)
- ORF2: located in, ISS

host cell plasma membrane (cellular component, GO:0020002)
- ORF3: located in, ISS

host cell surface (cellular component, GO:0044228)
- ORF2: located in, ISS

Organism: Hepatitis E virus (strain Burma)
